microRNA set: endosome to lysosome transport (GO:0008333)
Species: Mus musculus
Database: miEAA, GO Annotations indirect mature

microRNAs (90):
- mmu-miR-10a-5p
- mmu-miR-10b-5p
- mmu-miR-1195
- mmu-miR-124-3p
- mmu-miR-1264-3p
- mmu-miR-129-1-3p
- mmu-miR-129-2-3p
- mmu-miR-129-5p
- mmu-miR-130a-3p
- mmu-miR-130b-3p
- mmu-miR-136-5p
- mmu-miR-142a-5p
- mmu-miR-148a-3p
- mmu-miR-148b-3p
- mmu-miR-149-5p
- mmu-miR-152-3p
- mmu-miR-15a-5p
- mmu-miR-17-5p
- mmu-miR-181a-5p
- mmu-miR-1896
- mmu-miR-190a-5p
- mmu-miR-1958
- mmu-miR-1968-5p
- mmu-miR-19a-3p
- mmu-miR-19b-3p
- mmu-miR-1b-5p
- mmu-miR-24-3p
- mmu-miR-26a-5p
- mmu-miR-297a-5p
- mmu-miR-297b-3p
- mmu-miR-301a-3p
- mmu-miR-301b-3p
- mmu-miR-3064-3p
- mmu-miR-3064-5p
- mmu-miR-3067-5p
- mmu-miR-3069-5p
- mmu-miR-3085-3p
- mmu-miR-3087-3p
- mmu-miR-3089-5p
- mmu-miR-30e-5p
- mmu-miR-3108-5p
- mmu-miR-3110-5p
- mmu-miR-324-3p
- mmu-miR-329-3p
- mmu-miR-335-3p
- mmu-miR-340-5p
- mmu-miR-342-3p
- mmu-miR-344d-3p
- mmu-miR-344e-3p
- mmu-miR-3470a
- mmu-miR-3470b
- mmu-miR-3473b
- mmu-miR-34b-5p
- mmu-miR-362-3p
- mmu-miR-377-3p
- mmu-miR-380-3p
- mmu-miR-381-3p
- mmu-miR-3966
- mmu-miR-410-3p
- mmu-miR-434-3p
- mmu-miR-466a-3p
- mmu-miR-466b-3p
- mmu-miR-466c-3p
- mmu-miR-466d-3p
- mmu-miR-466e-3p
- mmu-miR-466f-3p
- mmu-miR-466i-3p
- mmu-miR-466l-3p
- mmu-miR-466m-3p
- mmu-miR-466n-3p
- mmu-miR-466o-3p
- mmu-miR-466p-3p
- mmu-miR-467g
- mmu-miR-5098
- mmu-miR-5125
- mmu-miR-5134-5p
- mmu-miR-539-3p
- mmu-miR-541-5p
- mmu-miR-542-3p
- mmu-miR-590-3p
- mmu-miR-669f-3p
- mmu-miR-669m-3p
- mmu-miR-721
- mmu-miR-743a-3p
- mmu-miR-743b-3p
- mmu-miR-758-3p
- mmu-miR-762
- mmu-miR-7b-5p
- mmu-miR-879-5p
- mmu-miR-9-5p
